microRNA set: GO0032147 activation of protein kinase activity
Species: Mus musculus
Database: miEAA, miRWalk GO mature

microRNAs (22):
mmu-let-7b-5p mmu-miR-106b-5p mmu-miR-146a-5p mmu-miR-150-5p mmu-miR-16-5p mmu-miR-17-5p mmu-miR-19b-3p mmu-miR-20a-5p mmu-miR-20b-5p mmu-miR-24-3p mmu-miR-26a-5p mmu-miR-297a-5p mmu-miR-30e-5p mmu-miR-31-5p mmu-miR-324-3p mmu-miR-340-5p mmu-miR-34b-5p mmu-miR-425-5p mmu-miR-455-3p mmu-miR-503-5p mmu-miR-9-5p mmu-miR-93-5p
